protein processing
Canis lupus familiaris, Gene Ontology annotations

Any protein maturation process achieved by the cleavage of a peptide bond or bonds within a protein. Protein maturation is the process leading to the attainment of the full functional capacity of a protein.

Identifier: GO:0016485
Synonyms: protein maturation by peptide bond cleavage; protein maturation by peptide bond hydrolysis
Parent terms: is a proteolysis; is a protein maturation
Child terms with annotated genes: vacuolar protein processing (2); protein autoprocessing (13); protein splicing (3); zymogen activation (28); mitochondrial protein processing (6); CAAX-box protein processing (2); dibasic protein processing (1); signaling receptor ligand precursor processing (26)
Aspect: biological process
Evidence codes: IBA biological aspect of ancestor; IEA electronic annotation; ISS sequence or structural similarity

Genes annotated directly (4):
- APH1B (aph-1 homolog B, gamma-secretase subunit): involved in, IEA; IBA
- NCSTN (nicastrin): involved in, IEA; IBA
- PSEN1 (presenilin 1): involved in, IEA; IBA; ISS
- APH1A (aph-1 homolog A, gamma-secretase subunit): involved in, IEA; IBA

Genes annotated directly: involved in, IEA (32):
- ACTMAP (actin maturation protease)
- AFG3L2 (AFG3 like matrix AAA peptidase subunit 2)
- ATG4C (autophagy related 4C cysteine peptidase)
- CASP3 (caspase 3)
- CPE (carboxypeptidase E)
- CTSG (cathepsin G)
- CTSS (cathepsin S)
- ECE1 (endothelin converting enzyme 1)
- F12 (coagulation factor XII)
- FURIN (furin, paired basic amino acid cleaving enzyme)
- MAFB (MAF bZIP transcription factor B)
- MME (membrane metalloendopeptidase)
- MMP16 (matrix metallopeptidase 16)
- OGT (O-linked N-acetylglucosamine (GlcNAc) transferase)
- PCSK1 (proprotein convertase subtilisin/kexin type 1)
- PCSK2 (proprotein convertase subtilisin/kexin type 2)
- PCSK4 (proprotein convertase subtilisin/kexin type 4)
- PCSK5 (proprotein convertase subtilisin/kexin type 5)
- PCSK6 (proprotein convertase subtilisin/kexin type 6)
- PCSK7 (proprotein convertase subtilisin/kexin type 7)
- PHEX (phosphate regulating endopeptidase X-linked)
- PITRM1 (pitrilysin metallopeptidase 1)
- PMPCA (peptidase, mitochondrial processing subunit alpha)
- PMPCB (peptidase, mitochondrial processing subunit beta)
- PSEN2 (presenilin 2)
- PSENEN (presenilin enhancer, gamma-secretase subunit)
- SDE2 (SDE2 telomere maintenance homolog)
- SEC11C (SEC11 homolog C, signal peptidase complex subunit)
- SPCS2 (signal peptidase complex subunit 2)
- SPCS3 (signal peptidase complex subunit 3)
- SRGN (serglycin)
- TYSND1 (trypsin like peroxisomal matrix peptidase 1)

Genes annotated directly: involved in, IBA (27):
A0A8I3RRI7, BMP1, CASP12, CASP4, LOC100684662, LOC102151714, LOC119881700, LOC476356, LOC482172, PRSS22, PRSS27, PRSS32, PRSS33, PRSS48, PRSS50, PRSS55, PRSS8, TLL2, TMPRSS11A, TMPRSS11D, TMPRSS11F, TMPRSS11G, TMPRSS13, TMPRSS15, TMPRSS3,
TMPRSS5, TMPRSS6

Genes annotated directly: involved in, IBA; IEA (16):
- CPN1 (carboxypeptidase N subunit 1)
- CPZ (carboxypeptidase Z)
- CPD (carboxypeptidase D)
- ATG4D (autophagy related 4D cysteine peptidase)
- PARL (presenilin associated rhomboid like)
- BACE2 (beta-secretase 2)
- ECEL1 (endothelin converting enzyme like 1)
- TMPRSS4 (transmembrane serine protease 4)
- KEL (Kell metallo-endopeptidase)
- LONP2 (lon peptidase 2, peroxisomal)
- CASP2 (caspase 2)
- ECE2 (endothelin converting enzyme 2)
- ATG4A (autophagy related 4A cysteine peptidase)
- MMEL1 (membrane metalloendopeptidase like 1)
- CPM (carboxypeptidase M)
- ATG4B (autophagy related 4B cysteine peptidase)

Shown not to apply (1):
- AEBP1 (AE binding protein 1): involved in, IBA

Further genes annotated to more specific terms (61):
A0A8I3MXZ2, A0A8I3P5C4, ACE, ACE2, ADAM10, ANPEP, APOH, ATP23, ATP6AP2, C1R, C1RL, CD163, CD5L, CORIN, CPA3, CSTL1, CTSH, CTSV, CUZD1, DHH, ENPEP, F9, FAM111A, FGB, FGG,
HGFAC, HP, IHH, KLK1, KLK2, LGMN, MEP1A, MMP14, MSR1, MYRF, MYRFL, OMA1, P4HB, PCSK1N, PGK1, PISD, PLAT, PLAU, PRCP, PRSS12, RCE1, REN, SCARA5, SCG5, SHH,
SLC30A8, SPG7, SPRTN, STOML2, TMEM208, TMPRSS2, TMPRSS9, VSIR, YIPF5, YME1L1, ZMPSTE24
